Organism: Danio rerio
Source: Alliance of Genome Resources curated wild-type expression
Aspect: zebrafish anatomy

Genes expressed here (15):
- trpa1a (transient receptor potential cation channel, subfamily A, member 1a): (Larval:Protruding-mouth, RNA in situ) PMID:18829968; (Larval:Day 5, RNA in situ) PMID:18829968
- phox2a (paired like homeobox 2A): (Pharyngula:Prim-25, RNA in situ) PMID:16077091
- entpd3 (ectonucleoside triphosphate diphosphohydrolase 3): (Hatching:Pec-fin, RNA in situ) PMID:17868657
- trpa1b (transient receptor potential cation channel, subfamily A, member 1b): (Larval:Day 5, RNA in situ) PMID:18829968
- p2rx2 (purinergic receptor P2X, ligand-gated ion channel, 2): (Hatching:Pec-fin, RNA in situ) PMID:17868657
- cdh6 (cadherin 6): (Hatching:Long-pec, RNA in situ) PMID:17279575
- phox2bb (paired like homeobox 2Bb): (Pharyngula:Prim-25, RNA in situ) PMID:16077091; (Pharyngula:Prim-25, RNA in situ) PMID:17215310; 3 more
- gfra1a (gdnf family receptor alpha 1a): (Hatching:Long-pec, RNA in situ) PMID:14660438
- elavl3 (ELAV like RNA binding protein 3): (Pharyngula:Prim-15, immunohistochemistry) PMID:17279575; (Hatching:Long-pec, immunohistochemistry) PMID:17279575
- gfra2a (GDNF family receptor alpha 2a): (Hatching:Long-pec, RNA in situ) PMID:14660438
- foxi1 (forkhead box i1): (Segmentation:20-25 somites, RNA in situ) PMID:17215310
- neurod1 (neuronal differentiation 1): (Pharyngula:Prim-15, RNA in situ) PMID:16077092; (Hatching:Long-pec, RNA in situ) PMID:17279575; 3 more
- pax2a (paired box 2a): (Segmentation:20-25 somites, RNA in situ) PMID:17215310; (Pharyngula:Prim-15, RNA in situ) PMID:17215310; 3 more
- cdh4 (cadherin 4, type 1, R-cadherin (retinal)): (Hatching:Long-pec, immunohistochemistry) PMID:17279575
- neurog1 (neurogenin 1): (Pharyngula:Prim-25, RNA in situ) PMID:16077091

Structure: vagal ganglion 4
Identifier: ZFA:0001305
Synonyms: gX4; nodose ganglion 4
Parent terms: is a vagal ganglion
